# FGFRL1

Organism: Homo sapiens
Source: Enrichr library BioPlex 2017
Set type: proteins that physically interact with the named protein or belong to its complex
Resource: http://bioplex.hms.harvard.edu/

Genes (22):
BACH1, HLA-DPA1, CLTCL1, UBE2O, PPP1R15B, TERF2, ANGEL1, TRIM44, COPG1, EAF1, CELSR2, KIAA0232, CD44, TMED2, PCDHGB1, ZZEF1, DNAAF8, LRP2, DCAF1, KLRG2, SDC2, TNFSF8
